Organism: Homo sapiens
Source: Gene Ontology annotations
Aspect: molecular function
Evidence codes: IBA biological aspect of ancestor; IDA direct assay

Genes annotated directly (1):
- SLC25A29 (solute carrier family 25 member 29): enables, IDA PMID:24652292; IBA

GO term: high-affinity L-arginine transmembrane transporter activity
Enables the transfer of arginine from one side of a membrane to the other. In high-affinity transport the transporter is able to bind the solute even if it is only present at very low concentrations.
Identifier: GO:0005289
Synonyms: high affinity arginine transmembrane transporter activity; high-affinity arginine transmembrane transporter activity
Parent terms: is a high-affinity basic amino acid transmembrane transporter activity; is a L-arginine transmembrane transporter activity
